Transcription factor: MYCN (MYCN proto-oncogene, bHLH transcription factor)
Species: Homo sapiens
Database: ChEA3 tissue library, all tissues
Content: genes co-expressed with the factor in samples of this tissue

Co-expressed genes (300):
RBP3, IMPG2, NBAS, HAND2, TLX2, PHOX2A, DDX1, GNB3, SMC6, FAAHP1, SLC6A2, LHX3, KCNV2, RGS5, GEN1, CEP44, NRL, CHRNA3, PHOX2B, RXRG, EGFLAM, INSM2, EML5, PRPH, GFRA2,
KIF26A, ALK, DOK4, PDC, LRATD1, SLC10A4, RCOR2, UNC5C, RD3, MCC, PDE6H, FAM163A, ANTXR1, SHD, PRSS12, SLC1A7, RGS4, PRCD, ZDHHC22, MAB21L1, PCARE, CCT3, MAB21L2, ZNF727, TOMM20,
TULP1, PANK3, CDHR1, IGFBPL1, KDM1A, EYS, CBX2, EPHA8, OTX2, TRIM67, DQX1, PODXL2, WDR74, CHAT, LRPPRC, BEND4, CYGB, KIF21A, ANO2, FSCN1P1, CHRNB2, MARCHF11, TMPRSS15, PPP4R4, ANKRD33B,
TUB, THSD7B, USH2A, KLHL13, ADAMTS19, IGSF9B, CRACD, MSH2, MDN1, PTAR1, STRA6, XPO5, CAMKV, XRCC5, PCBP4, CH17-164J11.1, FAM222A, SACS, NOLC1, LDHB, SEPHS1, LIN28B, GAL, RP11-367O10.1, NT5DC2,
KCNB2, PAICS, MTCL3, HMX1, SINHCAF, CACNA1B, PARP1, ADGRL2, NLN, YBX1, RPS7, SAMD11, TMPO, NUP205, XKR7, KLHL23, PLPPR5, SLC16A1, KCNS2, ADRA2C, CBX1, MEX3A, TH, ILF2, HNRNPU,
AKR7A2P1, TUBB, DHX9, SLC6A15, VIP, ADGRA3, RP3-403A15.5, GRK1, RPLP0, LARS1, PPAT, SKP2, PLCH2, IPO5, IGF2BP1, UTP20, GSG1, ESRRG, RCC2, SERBP1, LAPTM4B, H2BC14, FBXO10, PUS7, ZNF704,
SMARCC1, EIF4B, SLIT3, RP11-55K22.2, MTATP6P15, SELENOI, NSG2, TNPO1, POLR3D, WDR3, CDH24, SETDB1, KIF26B, H3C6, XPO1, GPRIN1, UNC5B, NPM1, HDGF, MAK, PRKDC, H2BC27P, RAB39A, NKAIN1, URB2,
CBX3, PPP1CC, H4C4, TEX15, SLC18A1, ZNF462, CAD, SYNCRIP, DDC, QSOX2, NDC1, TBX2, STAC, CDC25A, KIAA1614, RFC3, IGF2BP3, RET, TMEM108, CRYBG3, QSER1, RIMS3, PTPN13, LRRN1, H2AC14,
POU5F1, AKT3, ASPM, TMEM237, VRTN, H1-5, H3C1, ZFP42, MTCO3P15, TRIM71, CCDC60, HAUS1P3, SORCS1, NCR3LG1, FUBP1, ALMS1, DHX15, TRIM24, ARL5B, H2AC4, GPSM1, U2SURP, GALNT13, CAMSAP1, LIN28A,
H2BC6, HEATR1, ABCE1, H2AC8, PHB2, CLVS2, SMARCD1, H3C7, MARCKSL1, SLC7A3, UCK2, FAM78B, RPL7A, IPO7, PDCD11, GABRB3, CPSF6, CAMK4, KCNS3, VANGL2, TMEM201, RNF144A, KNTC1, HNRNPA1, HSPD1,
RUVBL1, MCM2, RAN, NME1, ZNF124, TSPAN9, CYP2S1, MTHFD2, ZNF496, CCT2, PRDX3P4, CHD7, HPDL, H3C11, DBN1, NUP133, HNRNPLP2, WDR35, RAPGEF5, CCNB1IP1, WDHD1, PPEF2, CACNA2D1, DSCC1, COA7,
CEP170, APEX1, HNRNPAB, CENPH, MCM4, SMARCAD1, CCKAR, PHC1, MAD2L1, PSIP1, DESI2, C14orf132, ODC1, SFPQ, HNRNPA0, EML1, RPL10A, HLTF, POGK, SMC3, CNTN1, CRABP2, ACLY, CENPV, NASP
